microRNA set: tripeptidyl-peptidase activity (GO:0008240)
Species: Mus musculus
Database: miEAA, GO Annotations indirect mature

microRNAs (2):
- mmu-miR-129-5p
- mmu-miR-149-5p
